Organism: Homo sapiens
Source: Harmonizome dataset Pathway Commons Protein-Protein Interactions
Set type: interacting protein
Association: protein-protein associations from low-throughput or high-throughput protein-protein interaction data
Measurement: association by data aggregation

Genes (3):
PIGX, CHEK1, ELAVL1

Gene set: PIGM
phosphatidylinositol glycan anchor biosynthesis, class M. This gene encodes a transmembrane protein that is located in the endoplasmic reticulum and is involved in GPI-anchor biosynthesis. The glycosylphosphatidylinositol (GPI)-anchor is a glycolipid which contains three mannose molecules in its core backbone. The GPI-anchor is found on many blood cells and serves to anchor proteins to the cell surface. This gene encodes a mannosyltransferase, GPI-MT-I, that transfers the first mannose to GPI on the lumenal side of the endoplasmic reticulum. [provided by RefSeq, Jul 2008] (NCBI Entrez Gene Database, 93183)
Link: http://www.ncbi.nlm.nih.gov/gene/93183
